# ZNF665 (zinc finger protein 665)

Organism: Homo sapiens
Source: ChEA3 tissue library, lung
Content: genes co-expressed with the factor in samples of this tissue

Co-expressed genes (300):
ZNF793 RP5-1000K24.2 ZBTB8B CFAP92 FAM221A RPS6KA5 CYB5R5 RP11-307A17.2 ZNF383 MCF2L2 CA5A KIR3DX1 C4orf36 MGAT4C GYG2P1 ZNF713 TCF23 ZNF788P PDE12 HTN3 HELB SLC35E3 NIBAN3 RP11-308D16.2 ZNF556
RP1L1 HERC2P5 RP11-74M13.4 HERC2P8 LRRTM4 EYS FOXL2NB MTRFR FRRS1L CRYBB2P1 ZKSCAN3 ZNF519 RP11-153M7.3 RP11-10O17.1 C15orf40 RP11-646I6.3 ZNF844 PCDHA4 KCNB1 ACOT11 XKR9 IGHVII-30-43 DELEC1 ASB3 CCDC122
RDH16 SHC4 MYLK3 OR4A14P DRC8 RP1-76C18.1 MROH7 TBC1D32 NANOG KIAA2012 METTL21A GSG1 TRIM73 HTN1 GADL1 DPY19L2P2 MED9 OPRM1 C2orf81 TAF8 LDHAL6CP RAD51D GLIPR1L2 INO80C TMEM212
SPP2 RGMA ZNF445 GNRHR2 L2HGDH CEP43 PGM5P2 A1BG EFCAB3 CTC-281F24.3 CCDC125 CYSLTR1 PDE6A TPTE2P2 ZC3H11D WTIP UNC80 AL023806.1 CYP27C1 TMEM182 AC008072.1 RP11-192H23.4 PKD1L2 TPH2 ALG11
FAM153B ZNF670-ZNF695 RP11-402K9.1 TMEM192 FAM47E ZNF493 MAB21L3 ZNF471 HAMP REXO1L1P EIF4E LRRC57 CCDC30 ZSCAN30 KLHL33 CFAP69 NOS1 OPHN1 POTEC ACSL6 TCAF2 ZNF562 BBS5 ACSM2A ADAMTSL3
SULT1B1 XKR4 AC156455.2 YWHAQP5 PARP15 ZNF850 AC008565.1 EPPIN KIF6 NEGR1 SERPINA10 ZNF568 ZNF766 SPC25 TOGARAM2 ZNF225 CCDC169 HINFP CFAP97D1 CFAP54 AP002962.1 UTS2B SLC22A25 CYB5R4 ZNF667
CATSPERG RP11-536C10.3 SLC13A5 C4BPB CCDC90B FAM228B GABPB2 RASEF SNX29P2 NME7 ATP10B RP11-526A4.1 SFXN2 ZNF429 ABHD12B SLC26A8 ABRAXAS1 ZNF506 OPRD1 MTO1 CHST6 KPNA5 PACRGL TBC1D8B CES3
MYO15A TMEM45A ORC4 KIAA1328 SLCO1A2 CYB561A3 CECR7 ACBD7 FGF13 CLN5 TYRO3 CYP3A5 NXNL2 ZNF382 STK33 ATP9B PPP5D1P TCTN1 BLOC1S6 SKINT1L SPINK9 TSLIG3C LINC02898 HLA-L MIPOL1
REDIC1 GOLGA8R ERVW-1 APOL4 SRD5A1 IGFL4 HTRA4 COL28A1 WDPCP CT476828.20 RP11-47I22.4 HYKK TRPM3 TTC7B ANKRD20A3P GTF2IP13 SYCP1 ZNF37BP UGT8 SLC14A2 FAM241A CHST12 ANKRD30BP2 CHP2 BCAS3
PEX26 PATE4 ABCC9 ASPA PLEKHD1 ANKLE1 FAM227A PIGP FSIP2 SCART1 MYORG CYP46A1 EFCAB6 GABRG3 OR7E94P RP5-1063M23.3 CNKSR3 RPAP2 GUSBP3 CTD-2554C21.2 RP11-432M8.5 CT476828.21 CT476828.5 LYRM7 DUX4L26
GALR1 SV2C C2CD3 LCLAT1 FTO DYNAP TECRL SLC38A9 ZNF169 DUX4L19 CACNB4 RILPL2 C12orf60 ABCA9 GOLGA8F ANKRD20A8P ADCY2 ZNF396 RP11-9J18.1 KCNV1 NQO2 SPTLC3 HHLA1 ACSM2B SPATA6L
INTU RASGRP3 ELOC SHISA9 ODF2L FOXD4L5 STK3 ZNF19 DNTTIP2 RP11-44F14.1 RGR AC004813.1 DISP2 AC073333.1 HEMK1 KCNK6 HSD17B2 FBXO15 USP17L11 TEX9 C2orf92 ZNF674 DNM1P46 NPFFR1 RIMS2
